GO term: somatic muscle development
Species: Sus scrofa
Database: Gene Ontology annotations
Description: The process whose specific outcome is the progression of the somatic muscle over time, from its formation to the mature structure. Somatic muscles are striated muscle structures that connect to the exoskeleton or cuticle.
Identifier: GO:0007525
Parent terms: is a muscle structure development
Aspect: biological process
Evidence codes: IBA biological aspect of ancestor

Genes annotated directly (1):
- PPP2R3A (protein phosphatase 2 regulatory subunit B''alpha): involved in, IBA
